Organism: Homo sapiens
Source: Probes & Drugs

Targets (9):
- MEN1 (menin 1): biochemical pActivity 5.45
- TGR: biochemical pActivity 4.25
- FBXO3 (F-box protein 3): biochemical pActivity 4.95
- ATM (ATM serine/threonine kinase): biochemical pActivity 6.15
- POLB (DNA polymerase beta): biochemical pActivity 4.05
- KMT2A (lysine methyltransferase 2A): biochemical pActivity 5.45
- RAD51 (RAD51 recombinase): biochemical pActivity 5.43
- DNAB: biochemical pActivity 5.32
- NSD2 (nuclear receptor binding SET domain protein 2): biochemical pActivity 5.4

Compound: PD232601
